Gene list: Transitional Principal-Intercalated cell - Kidney
Species: Homo sapiens
Database: Enrichr library HuBMAP ASCTplusB augmented 2022
Set type: marker genes of a cell type
Resource: https://hubmapconsortium.github.io/ccf-asct-reporter/

Genes (103):
- SLC5A10 (solute carrier family 5 member 10)
- RNF152 (ring finger protein 152)
- FXYD4 (FXYD domain containing ion transport regulator 4)
- RHCG (Rh family C glycoprotein)
- DEFB1 (defensin beta 1)
- MCCD1 (mitochondrial coiled-coil domain 1)
- GSTA2 (glutathione S-transferase alpha 2)
- SERPINA5 (serpin family A member 5)
- AQP2 (aquaporin 2)
- CTXN3 (cortexin 3)
- PLG (plasminogen)
- AP000322.53
- ACSM2A (acyl-CoA synthetase medium chain family member 2A)
- SLC28A1 (solute carrier family 28 member 1)
- RP11-690G19.4
- UMOD (uromodulin)
- GLYAT (glycine-N-acyltransferase)
- BSND (barttin CLCNK type accessory subunit beta)
- ADH1B (alcohol dehydrogenase 1B (class I), beta polypeptide)
- AZGP1 (alpha-2-glycoprotein 1, zinc-binding)
- SELP (selectin P)
- STAP1 (signal transducing adaptor family member 1)
- GGT6 (gamma-glutamyltransferase 6)
- SLC22A8 (solute carrier family 22 member 8)
- RALYL (RALY RNA binding protein like)
- PTGER3 (prostaglandin E receptor 3)
- SLC13A2 (solute carrier family 13 member 2)
- SLC22A7 (solute carrier family 22 member 7)
- SLC22A12 (solute carrier family 22 member 12)
- CLCNKB (chloride voltage-gated channel Kb)
- GBA3 (glucosylceramidase beta 3 (gene/pseudogene))
- MUC15 (mucin 15, cell surface associated)
- MTTP (microsomal triglyceride transfer protein)
- DAO (D-amino acid oxidase)
- CLDN8 (claudin 8)
- CH507-152C13.3
- SLC47A2 (solute carrier family 47 member 2)
- FCAMR (Fc alpha and mu receptor)
- ANGPTL3 (angiopoietin like 3)
- NR0B2 (nuclear receptor subfamily 0 group B member 2)
- PAH (phenylalanine hydroxylase)
- TREH (trehalase)
- AGXT2 (alanine--glyoxylate aminotransferase 2)
- SLC6A19 (solute carrier family 6 member 19)
- ATP6V0D2 (ATPase H+ transporting V0 subunit d2)
- TM4SF5 (transmembrane 4 L six family member 5)
- DIO1 (iodothyronine deiodinase 1)
- HMGCS2 (3-hydroxy-3-methylglutaryl-CoA synthase 2)
- RNF186 (ring finger protein 186)
- HAO2 (hydroxyacid oxidase 2)
- RERGL (RERG like)
- SLC5A12 (solute carrier family 5 member 12)
- RHBG (Rh family B glycoprotein)
- CUBN (cubilin)
- ERICH4 (glutamate rich 4)
- SLC4A9 (solute carrier family 4 member 9)
- PCK1 (phosphoenolpyruvate carboxykinase 1)
- DNASE1L3 (deoxyribonuclease 1L3)
- ACSM2B (acyl-CoA synthetase medium chain family member 2B)
- TMEM174 (transmembrane protein 174)
- PIK3C2G (phosphatidylinositol-4-phosphate 3-kinase catalytic subunit type 2 gamma)
- SERPINA4 (serpin family A member 4)
- TMEM207 (transmembrane protein 207)
- BHMT (betaine--homocysteine S-methyltransferase)
- G6PC1 (glucose-6-phosphatase catalytic subunit 1)
- FAM151A (family with sequence similarity 151 member A)
- RBP5 (retinol binding protein 5)
- RAMP3 (receptor activity modifying protein 3)
- AZGP1P1 (AZGP1 pseudogene 1)
- SLC22A2 (solute carrier family 22 member 2)
- PIGR (polymeric immunoglobulin receptor)
- TMEM72 (transmembrane protein 72)
- KCNJ1 (potassium inwardly rectifying channel subfamily J member 1)
- PBLD (phenazine biosynthesis like protein domain containing)
- TRPM3 (transient receptor potential cation channel subfamily M member 3)
- FOXI1 (forkhead box I1)
- AFM (afamin)
- SCNN1G (sodium channel epithelial 1 subunit gamma)
- ATP6V1G3 (ATPase H+ transporting V1 subunit G3)
- SLC22A6 (solute carrier family 22 member 6)
- CYP4A11 (cytochrome P450 family 4 subfamily A member 11)
- SLC26A7 (solute carrier family 26 member 7)
- TMEM213 (transmembrane protein 213)
- NAT8 (N-acetyltransferase 8 (putative))
- HEPACAM2 (HEPACAM family member 2)
- ALDH8A1 (aldehyde dehydrogenase 8 family member A1)
- GLOD5 (glyoxalase domain containing 5)
- SLC6A13 (solute carrier family 6 member 13)
- CLCNKA (chloride voltage-gated channel Ka)
- F11 (coagulation factor XI)
- ALB (albumin)
- RP11-397G17.1
- SLC13A1 (solute carrier family 13 member 1)
- RANBP3L (RAN binding protein 3 like)
- SLC60A1 (solute carrier family 60 member 1)
- FABP1 (fatty acid binding protein 1)
- CH507-396I9.3
- KCNJ10 (potassium inwardly rectifying channel subfamily J member 10)
- KNG1 (kininogen 1)
- FMO2 (flavin containing dimethylaniline monoxygenase 2)
- BBOX1 (gamma-butyrobetaine hydroxylase 1)
- ALDOB (aldolase, fructose-bisphosphate B)
- ACY3 (aminoacylase 3)
